Organism: Rattus norvegicus
Source: Rat Genome Database disease ontology annotations
Evidence codes: ISO sequence orthology

Genes annotated directly (1):
- Tgfb2 (transforming growth factor, beta 2): ameliorates, ISO PMID:21366804

Disease: pancreatic adenosquamous carcinoma
A pancreatic ductal carcinoma that derives from squamous cells and gland-like cells.
Identifier: DOID:5637
Synonyms: adenosquamous carcinoma of pancreas; adenosquamous carcinoma of the pancreas
Parent terms: is a pancreatic ductal adenocarcinoma; is a adenosquamous carcinoma
